Gene set: CONGENITAL HEART DEFECTS
Species: Homo sapiens
Database: Enrichr library ClinVar 2025
Set type: genes associated with a disease
Resource: https://www.ncbi.nlm.nih.gov/clinvar/

Genes (11):
CDK13, CERS1, CHEK2, FLT4, GATA5, NR2F2, PLXND1, SMAD2, TAB2, UPF1, ZIC3
